# abnormal osteoclast morphology

Organism: Mus musculus
Source: Mouse Genome Informatics, Mammalian Phenotype annotations of single-gene genotypes

any structural anomaly of the specialized phagocytic cells associated with the absorption and removal of the mineralized matrix of bone tissue

Genes whose perturbation gives this phenotype (54):
- Tnfrsf11b (tumor necrosis factor receptor superfamily, member 11b (osteoprotegerin)): Tnfrsf11b<tm1Wss>/Tnfrsf11b<tm1Wss> PMID:9573043
- Lif (leukemia inhibitory factor): Lif<tm1Stw>/Lif<tm1Stw> PMID:18548006
- Traf6 (TNF receptor-associated factor 6): Traf6<tm1Mak>/Traf6<tm1Mak> PMID:10215628
- Npr3 (natriuretic peptide receptor 3): Npr3<tm1Unc>/Npr3<tm1Unc> PMID:10377427
- Itgb3 (integrin beta 3): Itgb3<tm1Hyn>/Itgb3<tm1Hyn> PMID:10683372
- Fosl2 (fos-like antigen 2): Fosl2<tm2.1Wag>/Fosl2<tm2.1Wag> PMID:18548006
- Ifitm5 (interferon induced transmembrane protein 5): Ifitm5<em1Pmof>/Ifitm5<+> PMID:29174564
- Tnfsf11 (tumor necrosis factor (ligand) superfamily, member 11): Tnfsf11<tm1(TNFSF11)Kost>/Tnfsf11<tm1(TNFSF11)Kost> PMID:19016581
- Kitl (kit ligand): Kitl<Sl>/Kitl<Sl-d> PMID:15765184
- Snx10 (sorting nexin 10): Snx10<em1Ael>/Snx10<em1Ael> PMID:32278070; Snx10<em2Ael>/Snx10<em2Ael> PMID:32278070
- Hspg2 (perlecan (heparan sulfate proteoglycan 2)): Hspg2<tm1Rdgr>/Hspg2<tm1Rdgr> PMID:17213231
- Mitf (melanogenesis associated transcription factor): Mitf<Mi>/Mitf<Mi> PMID:4963367; Mitf<Mi-Or>/Mitf<Mi-Or> PMID:7495310; Mitf<Mi>/Mitf<Mi> PMID:11930005
- Gpr55 (G protein-coupled receptor 55): Gpr55<tm1.1Mijr>/Gpr55<tm1.1Mijr> PMID:19805329
- Cav1 (caveolin 1, caveolae protein): Cav1<tm1Mls>/Cav1<tm1Mls> PMID:17550335
- Gulp1 (GULP, engulfment adaptor PTB domain containing 1): Gulp1<tm1.2Kimj>/Gulp1<tm1.2Kimj> PMID:36870066
- Adipoq (adiponectin, C1Q and collagen domain containing): Adipoq<tm1Ish>/Adipoq<tm1Ish> PMID:23684624
- Pthlh (parathyroid hormone-like peptide): Pthlh<tm1Hmk>/Pthlh<tm1Hmk> PMID:11994406; Pthlh<tm1Hmk>/Pthlh<+> PMID:16138191
- Clcn7 (chloride channel, voltage-sensitive 7): Clcn7<tm1Tjj>/Clcn7<tm1Tjj> PMID:11207362; Clcn7<tm2Tjj>/Clcn7<tm2Tjj> PMID:11207362; Clcn7<tm4.1Tjj>/Clcn7<tm4.1Tjj> PMID:20430974; 1 more
- Kl (klotho): Kl<kl>/Kl<kl> PMID:10430604
- Pth (parathyroid hormone): Pth<tm1Dgo>/Pth<tm1Dgo> PMID:11994406
- Sgpl1 (sphingosine phosphate lyase 1): Sgpl1<Gt(OST58278)Lex>/Sgpl1<Gt(OST58278)Lex> PMID:19119317; Sgpl1<Gt(OST58278)Lex>/Sgpl1<tm1(SGPL1)Lex> PMID:19119317
- Csf1r (colony stimulating factor 1 receptor): Csf1r<tm1Ers>/Csf1r<tm1Ers> PMID:15312244
- Il6st (interleukin 6 signal transducer): Il6st<tm1Kish>/Il6st<tm1Kish> PMID:14617570
- Adrb2 (adrenergic receptor, beta 2): Adrb2<tm1Bkk>/Adrb2<tm1Bkk> PMID:15724149
- Cartpt (CART prepropeptide): Cartpt<tm1Hmh>/Cartpt<tm1Hmh> PMID:15724149
- Tyrobp (TYRO protein tyrosine kinase binding protein): Tyrobp<tm1Ttk>/Tyrobp<tm1Ttk> PMID:12569157
- Ifnar1 (interferon (alpha and beta) receptor 1): Ifnar1<tm1Agt>/Ifnar1<tm1Agt> PMID:11961557
- Ibsp (integrin binding sialoprotein): Ibsp<tm1Jeau>/Ibsp<tm1Jeau> PMID:18458111
- Rin3 (Ras and Rab interactor 3): Rin3<tm1.1(KOMP)Vlcg>/Rin3<tm1.1(KOMP)Vlcg> PMID:33725152
- Tcirg1 (T cell, immune regulator 1, ATPase, H+ transporting, lysosomal V0 protein A3): Tcirg1<oc>/Tcirg1<oc> PMID:3998439; Tcirg1<M1Jeau>/Tcirg1<+> PMID:21305608
- Inpp4b (inositol polyphosphate-4-phosphatase, type II): Inpp4b<tm1.1Jva>/Inpp4b<tm1.1Jva> PMID:21982707
- Pex7 (peroxisomal biogenesis factor 7): Pex7<tm1Rjaw>/Pex7<tm1Rjaw> PMID:12915479
- Csf1 (colony stimulating factor 1 (macrophage)): Csf1<op>/Csf1<op> PMID:1262696; Csf1<op>/Csf1<op> PMID:1887865
- Slc4a2 (solute carrier family 4 (anion exchanger), member 2): Slc4a2<tm1Ges>/Slc4a2<tm1Ges> PMID:23341620
- Cebpb (CCAAT/enhancer binding protein beta): Cebpb<tm1Pfj>/Cebpb<tm1Pfj> PMID:19440205; Cebpb<tm1.1Acle>/Cebpb<tm1.1Acle> PMID:19440205; Cebpb<tm2.1Acle>/Cebpb<tm2.1Acle> PMID:20047998
- Mepe (matrix extracellular phosphoglycoprotein with ASARM motif (bone)): Mepe<tm1Tbrw>/Mepe<tm1Tbrw> PMID:12421822
- Notch2 (notch 2): Notch2<tm1.1Ecan>/Notch2<+> PMID:26627824
- Pgr (progesterone receptor): Pgr<tm1Bwo>/Pgr<tm1Bwo> PMID:18276762
- Sqstm1 (sequestosome 1): Sqstm1<tm1.1Sral>/Sqstm1<tm1.1Sral> PMID:21515589
- Atp6v0d2 (ATPase, H+ transporting, lysosomal V0 subunit D2): Atp6v0d2<tm1Ywc>/Atp6v0d2<tm1Ywc> PMID:17128270
- Ifnb1 (interferon beta 1, fibroblast): Ifnb1<tm1Ttg>/Ifnb1<tm1Ttg> PMID:11961557
- Ctsk (cathepsin K): Ctsk<tm1Vuo>/Ctsk<tm1Vuo> PMID:15664014
- Gab2 (growth factor receptor bound protein 2-associated protein 2): Gab2<tm1Pngr>/Gab2<tm1Pngr> PMID:15750601
- Pdk4 (pyruvate dehydrogenase kinase, isoenzyme 4): Pdk4<tm1Tok>/Pdk4<tm1Tok> PMID:21803180
- Plekhm1 (pleckstrin homology and RUN domain containing M1): Plekhm1<tm1.2Hzhao>/Plekhm1<tm1.2Hzhao> PMID:27777970
- Nos2 (nitric oxide synthase 2, inducible): Nos2<tm1Lau>/Nos2<tm1Lau> PMID:12054156; Nos2<tm1Mrl>/Nos2<tm1Mrl> PMID:15777672
- Sparc (secreted acidic cysteine rich glycoprotein): Sparc<tm1Hwe>/Sparc<tm1Hwe> PMID:10749571
- Cd68 (CD68 antigen): Cd68<tm1Xfen>/Cd68<tm1Xfen> PMID:21991369
- Rab33b (RAB33B, member RAS oncogene family): Rab33b<em1Rmr>/Rab33b<em1Rmr> PMID:37359363; Rab33b<em1Rmr>/Rab33b<+> PMID:37359363
- Ocstamp (osteoclast stimulatory transmembrane protein): Ocstamp<tm2a(KOMP)Wtsi>/Ocstamp<tm2a(KOMP)Wtsi> PMID:26042409
- Jdp2 (Jun dimerization protein 2): Jdp2<tm1Aki>/Jdp2<tm1Aki> PMID:23200825
- Sbno2 (strawberry notch 2): Sbno2<tm1.1Aki>/Sbno2<tm1.1Aki> PMID:23980096
- Inpp5d (inositol polyphosphate-5-phosphatase D): Inpp5d<tm1Rkh>/Inpp5d<tm1Rkh> PMID:12161749
- Ptprc (protein tyrosine phosphatase receptor type C): Ptprc<tm1Mak>/Ptprc<tm1Mak> PMID:18779349

Further genes annotated to more specific terms (124):
Dpp3, Egr1, Spp1, Cyp19a1, Thrb, Trpv5, Dmp1, Ifngr1, Cemip, Clec2d, Ank, Tlr4, Atp6v1h, Sh3bp2, Plcg2, Oscar, Tmem64, Tm4sf19, Ctsl, Gata1, Ccr2, Lrrk1, Nfkb2, Msx2, Was,
C3, Notch3, Dkk2, Ppard, Rgs10, Tnfsf14, Ccl2, Ptpre, Ggt1, Ptger4, Sfrp4, Ebf1, Gsn, Mims1, Mc4r, Ciita, Gpc3, Mmp2, Cldn18, Fgfr3, Tnfrsf11a, Cd44, Siglec15, Dcstamp, Zfp467,
Atp2a2, Hcst, Nfkb1, Col10a1, m12137Asr, Esr1, Rassf2, C3ar1, Farp2, Fos, Nfe2, Iapp, Lifr, Lep, Ptger2, Wdr1, Irak3, Hfe, Runx2, Ptgs2, Cd40lg, Il20ra, Mir338, Stat1, Tmem178,
Npy2r, C5ar1, Nlrp3, Cnot3, Syk, Tob2, Lrp5, Il17rb, Gt(ROSA)26Sor, Ncor2, Wrn, Irs1, Cyp27b1, Igf2, Camk4, Esrra, Thra, Gulo, Xylt1, Gpr68, Ager, Limd1, Pcdh7, Vcp, Ighm,
Gnptab, Cd47, Hivep3, Id1, Pmepa1, Fblim1, Postn, Selenow, Nos1, Itln1, Akr1a1, Il6, Tcf7, Adam8, Idh2, Suco, Ankrd11, Ano5, P2rx7, Ly6a, Sostdc1, Lepr, Bbln, Ccn3

Identifier: MP:0004982
Synonyms: abnormal osteophage morphology
Parent terms: is a abnormal macrophage morphology; is a abnormal bone structure
Child terms with annotated genes: abnormal osteoclast cell number (121); abnormal osteoclast differentiation (86)
